Organism: Gallus gallus
Source: Gene Ontology annotations
Aspect: biological process
Evidence codes: IEA electronic annotation

Genes annotated directly (2):
- DEUP1 (deuterosome assembly protein 1): involved in, IEA
- CCNO (cyclin O): involved in, IEA

Further genes annotated to more specific terms (4):
CEP152, NFIB, PLK4, CEP63

GO term: multi-ciliated epithelial cell differentiation
The process in which a relatively unspecialized cell acquires the specialized features of a multi-ciliated epithelial cell.
Identifier: GO:1903251
Parent terms: is a columnar/cuboidal epithelial cell differentiation
Child terms with annotated genes: lung ciliated cell differentiation (1); de novo centriole assembly involved in multi-ciliated epithelial cell differentiation (4)
